Disease: cutis laxa
Species: Caenorhabditis elegans
Database: Alliance of Genome Resources disease annotations
Description: A skin disease characterized by loose, hanging, wrinkled skin lacking in elasticity.
Identifier: DOID:3144
Synonyms: dermatolysis; dermatomegaly; loose skin
Parent terms: is a connective tissue disease; is a Genetic Skin Diseases
Child terms with annotated genes: autosomal dominant cutis laxa (1); occipital horn syndrome (1); wrinkly skin syndrome (3); multiple benign circumferential skin creases on limbs (6); Autosomal Recessive Cutis Laxa (7)
Evidence codes: IEA electronic annotation

Associated genes (1):
- cua-1 (P-type Cu(+) transporter): implicated via orthology, IEA based on ATP7A (Hsa)

Further genes annotated to more specific terms (13):
- alh-13 (Glutamate 5-kinase)
- ben-1 (Tubulin beta chain)
- ebp-1 (microtubule End Binding Protein)
- ebp-2 (Calponin homology domain-containing protein)
- ebp-3 (EB1 C-terminal domain-containing protein)
- pycr-1 (Pyrroline-5-carboxylate reductase)
- tbb-1 (Tubulin beta chain)
- tbb-4 (Tubulin beta-4 chain)
- unc-32 (V-type proton ATPase 116 kDa subunit a 1)
- vha-13 (V-type proton ATPase catalytic subunit A)
- vha-5 (V-type proton ATPase 116 kDa subunit a 2)
- vha-6 (V-type proton ATPase 116 kDa subunit a 3)
- vha-8 (V-type proton ATPase subunit E)
